Organism: Mus musculus
Source: Enrichr library MGI Mammalian Phenotype Level 4 2024
Set type: genes associated with a phenotype
Resource: http://www.informatics.jax.org/

Genes (22):
- Sohlh1 (spermatogenesis and oogenesis specific basic helix-loop-helix 1)
- Apc (APC, WNT signaling pathway regulator)
- Rad50 (RAD50 double strand break repair protein)
- Ptpn6 (protein tyrosine phosphatase, non-receptor type 6)
- Faap100 (Fanconi anemia core complex associated protein 100)
- Cpeb3 (cytoplasmic polyadenylation element binding protein 3)
- Prokr2 (prokineticin receptor 2)
- Ythdc2 (YTH domain containing 2)
- Nobox (NOBOX oogenesis homeobox)
- Sox17 (SRY (sex determining region Y)-box 17)
- Rad21l (RAD21-like (S. pombe))
- Safb (scaffold attachment factor B)
- Fmr1 (fragile X messenger ribonucleoprotein 1)
- Spdya (speedy/RINGO cell cycle regulator family, member A)
- Cdk2 (cyclin dependent kinase 2)
- Kl (klotho)
- CCDC169-SOHLH2
- Mad2l2 (MAD2 mitotic arrest deficient-like 2)
- Msh5 (mutS homolog 5)
- Mcph1 (microcephaly, primary autosomal recessive 1)
- Lhx8 (LIM homeobox protein 8)
- Fshr (follicle stimulating hormone receptor)

Gene list: Ovary Atrophy MP:0004833
